Estrogen Resistance
Rattus norvegicus, Rat Genome Database disease ontology annotations

Identifier: DOID:9002239
Synonyms: Estrogen insensitivity; Estrogen resistance syndrome; ESTRR
Parent terms: is a endocrine system disease
Evidence codes: ISO sequence orthology

Genes annotated directly (3):
- Tmem59 (transmembrane protein 59): ISO from ClinVar
- Ccdc170 (coiled-coil domain containing 170): ISO from ClinVar PMID:33116287
- Esr1 (estrogen receptor 1): ISO from OMIM; ISO from ClinVar PMID:25741868
